GO term: regulation of presynapse organization
Species: Rattus norvegicus
Database: Gene Ontology annotations
Description: Any process that modulates the physical form of a presynapse.
Identifier: GO:0099174
Synonyms: regulation of presynapse organisation; regulation of presynapse structure
Parent terms: is a regulation of synapse organization
Regulates: regulates presynapse organization
Child terms with annotated genes: regulation of presynapse assembly (35); regulation of terminal button organization (4)
Aspect: biological process
Evidence codes: EXP inferred from experiment; IDA direct assay; IEA electronic annotation; IMP mutant phenotype; ISO sequence orthology

Genes annotated directly (2):
- Cacna2d3 (calcium voltage-gated channel auxiliary subunit alpha2delta 3): involved in, IEA; ISO
- Nlgn1 (neuroligin 1): involved in, EXP (occurs in pons) PMID:10892652; EXP (occurs in cerebellum) PMID:10892652; IDA (occurs in pons) PMID:10892652; IDA (occurs in cerebellum) PMID:10892652; 2 more

Further genes annotated to more specific terms (38):
Gpc4, Fzd1, Nlgn3, Wnt3a, Lrfn4, Lrrtm3, Il1rapl1, Slitrk1, Lrrtm1, Lrrc4b, Eif4g1, Igsf11, Nlgn2, Snca, Vps35, Arf6, App, Lrfn5, Nrxn1, Ntrk3, Grid2, Lrfn3, Ntng2, Nrg1, Mdga1,
Wnt7a, Cbln1, Dkk1, Slitrk3, Il1rap, Clstn3, Picalm, Farp1, Mdga2, Slitrk2, Il1rapl2, Snap91, Efnb3
